# microbial

Organism: Homo sapiens
Source: Harmonizome dataset GeneRIF Biological Term Annotations
Set type: biological term
Association: gene-biological term associations from literature-supported statements describing functions of genes
Measurement: association by literature curation

Genes (89):
- AIRE (autoimmune regulator)
- ALAD (aminolevulinate dehydratase)
- ALDH2 (aldehyde dehydrogenase 2 family member)
- APIP (APAF1 interacting protein)
- APOBEC3G (apolipoprotein B mRNA editing enzyme catalytic subunit 3G)
- CALCA (calcitonin related polypeptide alpha)
- CCL18 (C-C motif chemokine ligand 18)
- CCL28 (C-C motif chemokine ligand 28)
- CD14 (CD14 molecule)
- CDC42 (cell division cycle 42)
- CEBPB (CCAAT enhancer binding protein beta)
- CHRM3 (cholinergic receptor muscarinic 3)
- CISH (cytokine inducible SH2 containing protein)
- CLDN2 (claudin 2)
- CXCL6 (C-X-C motif chemokine ligand 6)
- CXCL8 (C-X-C motif chemokine ligand 8)
- DEFA5 (defensin alpha 5)
- DEFB4A (defensin beta 4A)
- EGFR (epidermal growth factor receptor)
- FOXP3 (forkhead box P3)
- FPR1 (formyl peptide receptor 1)
- FUT2 (fucosyltransferase 2 (H blood group))
- GM2A (ganglioside GM2 activator)
- HMGB1 (high mobility group box 1)
- HSPD1 (heat shock protein family D (Hsp60) member 1)
- IFNA1 (interferon alpha 1)
- IFNA2 (interferon alpha 2)
- IFNG (interferon gamma)
- IL10 (interleukin 10)
- IL12B (interleukin 12B)
- IL1B (interleukin 1 beta)
- IL32 (interleukin 32)
- IL33 (interleukin 33)
- IL6 (interleukin 6)
- IRAK1 (interleukin 1 receptor associated kinase 1)
- IRF5 (interferon regulatory factor 5)
- ITGA1 (integrin subunit alpha 1)
- ITGA2 (integrin subunit alpha 2)
- ITGB1 (integrin subunit beta 1)
- JAGN1 (jagunal vesicle mediated transporter 1)
- KL (klotho)
- KLRK1 (killer cell lectin like receptor K1)
- LBP (lipopolysaccharide binding protein)
- LGALS1 (galectin 1)
- LTF (lactotransferrin)
- LY96 (lymphocyte antigen 96)
- MAVS (mitochondrial antiviral signaling protein)
- MBL2 (mannose binding lectin 2)
- MIR155 (microRNA 155)
- MIR200B (microRNA 200b)
- MIR200C (microRNA 200c)
- MIR98 (microRNA 98)
- MIRLET7I (microRNA let-7i)
- MMP9 (matrix metallopeptidase 9)
- MR1 (major histocompatibility complex, class I-related)
- MUC1 (mucin 1, cell surface associated)
- NEWENTRY
- NFKB1 (nuclear factor kappa B subunit 1)
- NLRP1 (NLR family pyrin domain containing 1)
- NLRP3 (NLR family pyrin domain containing 3)
- NOD1 (nucleotide binding oligomerization domain containing 1)
- NOD2 (nucleotide binding oligomerization domain containing 2)
- PTX3 (pentraxin 3)
- RAC1 (Rac family small GTPase 1)
- RETN (resistin)
- RUBCN (rubicon autophagy regulator)
- S100A7 (S100 calcium binding protein A7)
- SELL (selectin L)
- SFTPA1 (surfactant protein A1)
- SFTPD (surfactant protein D)
- SIGLEC5 (sialic acid binding Ig like lectin 5)
- SLC15A2 (solute carrier family 15 member 2)
- SOD2 (superoxide dismutase 2)
- SP1 (Sp1 transcription factor)
- SYN1 (synapsin I)
- TGFB1 (transforming growth factor beta 1)
- TLR1 (toll like receptor 1)
- TLR2 (toll like receptor 2)
- TLR3 (toll like receptor 3)
- TLR4 (toll like receptor 4)
- TLR5 (toll like receptor 5)
- TLR6 (toll like receptor 6)
- TLR7 (toll like receptor 7)
- TLR9 (toll like receptor 9)
- TNF (tumor necrosis factor)
- TNFSF4 (TNF superfamily member 4)
- TREM1 (triggering receptor expressed on myeloid cells 1)
- TRGV9 (T cell receptor gamma variable 9)
- WFDC2 (WAP four-disulfide core domain 2)
